Phenotype: hatching gland development
Species: Danio rerio
Database: ZFIN single-gene phenotypes, by affected structure or process
Description: The process whose specific outcome is the progression of the hatching gland over time, from its formation to the mature structure. The cells of the hatching gland contain enzymes responsible for solubilization of the egg chorion, facilitating the hatching process.
Identifier: GO:0048785
Parent terms: is a gland development
Aspect: biological process

Genes whose perturbation gives this phenotype (2):
- cd63 (CD63 molecule): (disrupted) WT + MO3-cd63 ZDB-PUB-110609-30
- xbp1 (X-box binding protein 1): (arrested) WT + MO1-xbp1 ZDB-PUB-070303-20
